Pathway: Butyrate Response Factor 1 (BRF1) binds and destabilizes mRNA
Species: Rattus norvegicus
Database: Reactome, Enrichment Map gene sets
Identifier: R-RNO-450385.1
Note: members projected from human orthologs

Genes (17):
- Exosc7 (exosome component 7)
- Exosc9 (exosome component 9)
- Exosc5 (exosome component 5)
- Akt1 (AKT serine/threonine kinase 1)
- Dcp2 (decapping mRNA 2)
- Exosc3 (exosome component 3)
- Ywhab (tyrosine 3-monooxygenase/tryptophan 5-monooxygenase activation protein, beta)
- Exosc2 (exosome component 2)
- Zfp36l1 (zinc finger protein 36, C3H type-like 1)
- Exosc4 (exosome component 4)
- Exosc6 (exosome component 6)
- Xrn1 (5'-3' exoribonuclease 1)
- Dcp1a (decapping mRNA 1A)
- Mapkapk2 (MAPK activated protein kinase 2)
- Exosc8 (exosome component 8)
- Dis3 (DIS3 exosome endoribonuclease and 3'-5' exoribonuclease)
- Exosc1 (exosome component 1)
